Gene list: STAT3-19079543-MESCS-MOUSE
Species: Mus musculus (genes given as human orthologs)
Database: Harmonizome dataset ChEA Transcription Factor Targets 2022
Study: PMID:19079543
Set type: transcription factor
Association: target gene-transcription factor associations from low-throughput or high-throughput transcription factor functional studies
Measurement: association by data aggregation

Genes (672):
TMEM177 TBK1 NCDN WIF1 CLCN7 NR2F1 TTC4 SCLY GRIA2 DPF3 HMGB4 PSMC4 DHRS3 WT1 STAU1 BID WNT7B KAZALD1 LSM14B RNF125 TEAD1 FGA ASXL1 EIF4ENIF1 UPF1
NACC1 RTN4IP1 STAMBP RORA LRRK1 FBXO39 NSMCE1 WNK2 MPV17 LEP CSRP2 SLC14A1 ARID5B JAM2 TIMELESS NME1 HOXB13 GCKR PRKAR1B TSPAN32 PLD1 BAZ2B DEPDC1B SLC27A2 TMEM25
POU3F2 DYM CHRDL2 ANP32B APBB2 YIPF7 EPPK1 CEACAM18 CYB5R3 LHX1 ARL4C TCF25 FRZB FASTKD1 PRKRA DENND2C SUOX TNFSF9 SLCO2B1 LRRC28 SEMA4D MLF2 PRAMEF12 RBBP5 ESPL1
ATP6V1E2 TRIB3 PROX1 SLC39A11 HOXB4 LMX1B LGI1 CACNA2D3 PDZK1 ATOH8 SLC6A2 OXSR1 GTPBP6 USP30 XKR4 RBM3 TAF1C MCRS1 GYPC GNAS KRT31 LHX2 PCSK9 STC1 COL4A3
B3GAT1 OPRL1 HIRIP3 THOC7 RUSC1 MCL1 OTOS HOOK2 RBBP6 HAND2 EMB HIVEP3 MFAP1 LY6H SALL4 GRIK4 SCN8A LHX8 EHD1 TCF7 IRF1 HS3ST3B1 PTP4A1 ROBO4 LRRC46
DNAJC18 RECQL5 HOXC8 SCP2 ELOF1 ERRFI1 PAX6 FRAS1 NDUFB7 FKBP8 HERPUD1 HOXC13 EEA1 PIP5KL1 CDK2AP2 POLG2 PDGFRA SYN1 COX7A2 FOXC2 FOXD2 TPM4 FBXO7 SMAD2 PLCD3
PLEKHG3 FBXL18 POU4F3 C1RL TOMM7 CCDC70 KCNK2 MEN1 NOS1AP PDE6G CFD ADM2 G0S2 LAD1 MEF2D NKX2-3 ASRGL1 RPL24 KIF22 MRPS5 GTF2F1 FGFR1 GTF2A2 CABLES2 CCDC80
SNF8 EMX2 SEMA4F SERPINF2 AXL SLC29A2 ERGIC3 EOMES FEV COX6A2 KLC4 STEAP1 COL12A1 AACS MOGAT2 PTPN1 GAS7 EEF1G TNNT1 ATF3 RASEF TNFSF11 UBL7 ZFP36 TMUB1
SDK2 LDLRAP1 VPS11 VPS28 ENC1 CDK7 ABCA13 SYNCRIP FBF1 ADM PKNOX2 XPO6 MSH6 LPP FRS3 PDCD7 LRP6 PKN2 NSG1 IPO9 ONECUT1 ACOX1 STK3 ISL2 SIX2
MLLT3 SLC32A1 PCOLCE SNRPA HOXD13 XYLT2 ULK1 RPL3L TBX2 UBE2M ELMO2 EPHX1 SGCB PDGFB GNS FEZF2 FOXD1 ACVR1 SGK2 TMEM39B RND3 STAT3 NUP153 ANKRD24 DAB2IP
RTN2 NRAS WSB2 PAX7 SHC1 HELB EBF1 CDC42EP2 HSPA4L RAC2 FABP1 KRTAP13-1 SLC14A2 BRWD1 UNC119 MCM2 NOXA1 WDFY3 BACE1 PITX1 FOS SELENBP1 PLLP SLC26A8 TMPRSS6
ATP2B2 SPAG5 CABLES1 IER5L SIRT5 PIP5K1C GRM8 PTPRU SUB1 LBX1 SIX3 SHC4 ALOX12 EBF2 KHDRBS3 RRM2B SLC10A4 TMEM54 PPM1B DDX59 SFTPD RPUSD2 DLGAP2 HADHA THPO
TMEM44 ABLIM1 EPHA7 MSX1 STAT2 GLIS3 PSMD7 HAS2 SMARCA1 PTBP1 NDE1 SULF2 TRAK1 TPD52L1 COL8A2 TYROBP KCNJ6 WAC SLC4A3 TRADD DMRT2 STX6 PLEKHA7 FBXO15 PRR14
NDST2 ICAM1 PTF1A RPL7L1 KIRREL1 ARMC2 CYP1B1 MUTYH PUS1 RB1CC1 GATA6 RILP NRBF2 MRAS CMTM7 SOX15 MKX ALG14 FDPS FOXB2 VWC2 PCDHGA12 FOXD4 SEC14L2 NR5A1
REST CBLN1 PNKD GOLPH3 YWHAH DNAJC11 SLC12A4 ARV1 DPP6 FOXL1 DRC5 FRAT2 ADRB2 ZFP57 SCN4A MCOLN2 PAX1 EPGN GAB2 CADPS2 CCL3 NFU1 SLC41A2 OPN5 TMEM132E
HOXB9 ING1 FREM1 PSMB8 CXCR4 NKX1-2 RAB5A PRRT3 FDX1 CTSZ GHRH NR2F2 GDF10 PIGW MAFB BAG1 EMX1 PCDH1 DLL3 PANK1 SOCS3 HOXA7 IL16 SLC30A1 MYCN
CPNE5 HOXC12 SMARCD2 FIGLA POSTN CORO2A GABRA1 OSR2 NDUFA10 ZIC1 ATG10 SLC7A5 SLC30A5 ALDH3B1 SFRP1 FOXL2 TPT1 CPA1 RNF166 TXNL1 DLX5 GTF3C3 GIPC3 ITGB4 HELZ
ITGA3 GATA2 NCOA2 POU4F2 MBD3 KRCC1 DIDO1 PRKCE NLN COQ7 OSBPL1A NELL2 PFKFB4 LOC105375355 CBX4 SMUG1 PPM1F IFT20 FUT4 TXNRD1 PRDM1 NFATC1 WDR72 NR4A2 ADORA1
WNT2B STYK1 PRICKLE1 SLC7A4 SYN3 APOBEC2 GDNF NKX2-5 HOXD9 BDKRB2 NRTN LHX5 RAB32 COIL LRRC2 CLPP RCE1 NUDT12 PCDH10 IGF2BP3 RNASEL TMEM63C PIM1 NFIL3 HOXB6
LHX9 GATA3 GFRA4 TACC2 IRF2 PAX5 PAK4 YTHDF1 PHF19 PLEKHF1 SNRPB2 RGS5 SUCLG2 TMEM134 SALL3 ARIH1 YWHAZ TMED1 KCNJ2 TOM1L1 UNC45A RPUSD4 ATP11A IL6ST SFRP5
MYOZ3 LYZL1 APOH PFKM STAMBPL1 PRODH NDUFA5 RALBP1 NDST1 COL27A1 NCOA6 JPH2 PPP1R15B ZBTB7C MYO1G EXTL1 BCAS1 KCNK9 OCM2 BRSK2 HOXA11 ARL6IP6 DHRS13 DDHD1 SSTR3
CRIPTO GALNT7 TPP2 SLC39A5 ZIC5 P2RY12 PRSS23 HTRA1 SPSB1 CHKA CUEDC2 LEF1 NKX2-2 RYR2 GNB2 KCNB1 SCNM1 PCDHGB6 SEC61A1 STRN CPN1 WNT6 DRC4 TMEM86A RPS24
SENP8 SIM1 ME3 IFITM2 PITX2 PIGL LSM4 MLLT6 LDB1 GPR35 ADIPOR2 ARHGAP24 PTPRM VAX1 CNNM4 NASP FGF12 SRXN1 MAEA RABEP2 PAX9 DUSP26 MKS1 GLO1 ADARB2
MAN1A2 NPFFR2 CDKN2C FOXA2 GAS2L1 MIER2 SSBP4 MNDA SLC34A3 ECEL1 GSTCD NPLOC4 ITGAL TOMM22 HSPA2 FOSL2 TCHHL1 RYBP SPATS1 PCDHGA10 EGR2 LYNX1 ASH2L STAT1 ONECUT2
HOXA3 NOL11 ZFP36L1 STK40 MAN1B1 LAPTM4B MXD3 PRSS27 BARX1 LDLR POLQ BRD2 RIPK1 PCDHGB5 XPO7 HOXD10 MAP3K4 MYCBP IKZF1 HMX1 ODC1 RARG ORMDL3 CPN2 CSDC2
OLIG2 FBN2 GBX1 MUC1 HOXA10 NECAP2 AKAP8 ZFAND3 NPAS3 SLC30A7 GAD1 GNB5 MCF2 ZBTB24 ID1 CCNI UBE2R2 PCDHB16 HOXB8 TPST2 NMRAL1 HOXC6 KREMEN2 FLOT1 SS18L1
CACNA1F SECISBP2 BSN SOX21 ZFYVE19 B3GNT7 DCST1 UNC5B NT5DC2 RPS6KB2 GLB1 RUNX3 LYPD2 ENAM NFKBIE SLC6A13 SP8 SH2B3 DUOXA1 HPS3 FANCC MYD88
